# Friedreich ataxia

Organism: Homo sapiens
Source: GenCC gene-disease validity submissions

Genes (1):
- FXN (frataxin): supportive (autosomal recessive, Orphanet) PMID:21776984

Identifier: MONDO:0009245
